TG(20:2n6/20:2n6/20:4(8Z,11Z,14Z,17Z))
Homo sapiens, Harmonizome dataset HMDB Metabolites of Enzymes

Link: http://www.hmdb.ca/metabolites/HMDB53493
Set type: metabolite
Association: protein-metabolite associations by manual literature curation
Measurement: association by literature curation

Genes (34):
APOA1 APOA4 APOA5 APOB APOC3 APOE CD36 CEL CES1 CETP CPT1A CPT1B CPT2 DGAT1 DGAT2 LIPA LIPC LIPE LIPF LIPG LPL MGLL MOGAT1 MOGAT2 MOGAT3
MTTP P4HB PLB1 PNLIP PNLIPRP1 PNLIPRP2 PNPLA3 PNPLA4 SLC27A1
